Organism: Xenopus tropicalis
Source: Gene Ontology annotations
Aspect: biological process
Evidence codes: IBA biological aspect of ancestor

Genes annotated directly: involved in, IBA (5):
- jund.2 (jun D proto-oncogene, gene 2)
- jund (jun D proto-oncogene)
- paqr8 (progestin and adipoQ receptor family member 8)
- junb (jun B proto-oncogene)
- jun (jun proto-oncogene)

Further genes annotated to more specific terms (22):
abhd2 anxa1 anxa1.2 anxa1.3 ar esr1 esr2 gper1 LOC100498032 nr3c1 nr3c2 pck1 pck2 pgr rwdd1 src sstr2 sstr4 sstr5 trip4 ube3a zfp36l2

GO term: response to steroid hormone
Any process that results in a change in state or activity of a cell or an organism (in terms of movement, secretion, enzyme production, gene expression, etc.) as a result of a steroid hormone stimulus.
Identifier: GO:0048545
Synonyms: response to steroid hormone stimulus
Parent terms: is a response to hormone; is a response to lipid
Child terms with annotated genes: response to corticosteroid (11); cellular response to steroid hormone stimulus (22)
